Organism: Homo sapiens
Source: MSigDB C2, Enrichment Map gene sets

Genes (18):
- CREB1 (cAMP responsive element binding protein 1)
- FOS (Fos proto-oncogene, AP-1 transcription factor subunit)
- MAPK8 (mitogen-activated protein kinase 8)
- PRKCB (protein kinase C beta)
- KEAP1 (kelch like ECH associated protein 1)
- HMOX1 (heme oxygenase 1)
- MAPK1 (mitogen-activated protein kinase 1)
- MAFF (MAF bZIP transcription factor F)
- NFE2L2 (NFE2 like bZIP transcription factor 2)
- FXYD2 (FXYD domain containing ion transport regulator 2)
- CRYZ (crystallin zeta)
- MAPK14 (mitogen-activated protein kinase 14)
- MAFG (MAF bZIP transcription factor G)
- POR (cytochrome p450 oxidoreductase)
- JUN (Jun proto-oncogene, AP-1 transcription factor subunit)
- HEL-S-166mP
- PRKCA (protein kinase C alpha)
- MAFK (MAF bZIP transcription factor K)

Pathway: BIOCARTA_ARENRF2_PATHWAY
